Organism: Homo sapiens
Source: Harmonizome
curated annotations of genes with molecular functions

## phosphatidylcholine transfer activity
Genes: ABCA3, MTTP, PITPNA, PITPNB, PLTP, SYCP2

## L-methionine-(S)-S-oxide reductase activity
Genes: MSRA

## cohesin loader activity
Genes: MAU2, NIPBL

## serum response element binding
Interacting selectively and non-covalently with the serum response element (SRE), a short sequence with dyad symmetry found in the promoters of some of the cellular immediate-early genes, regulated by serum. (Gene Ontology, GO_0010736)
Genes: SRF

## phytanate-CoA ligase activity
Catalysis of the reaction: ATP + CoA + phytanate = AMP + diphosphate + H(+) + phytanoyl-CoA. (Gene Ontology, GO_0050197)
Genes: ACSL1, SLC27A2

## S-methyl-5-thioadenosine phosphorylase activity
Catalysis of the reaction: 5'-methylthioadenosine + phosphate = adenine + 5-methylthio-D-ribose 1-phosphate. (Gene Ontology, GO_0017061)
Genes: LACC1, MTAP

## molybdopterin synthase activity
Catalysis of the conversion of precursor Z to molybdopterin, the final step in molybdopterin biosynthesis. (Gene Ontology, GO_0030366)
Genes: MOCS2

## alpha-N-acetylgalactosaminidase activity
Catalysis of the hydrolysis of terminal non-reducing N-acetyl-D-galactosamine residues in N-acetyl-alpha-D-galactosaminides. (Gene Ontology, GO_0008456)
Genes: NAGA

## beta-carotene 15,15'-dioxygenase activity
Genes: BCO1, BCO2, RPE65

## anti-Mullerian hormone receptor activity
Combining with anti-Mullerian hormone to initiate a change in cell activity. (Gene Ontology, GO_1990272)
Genes: AMHR2

## L-ascorbic acid binding
Interacting selectively and non-covalently with L-ascorbic acid, (2R)-2-[(1S)-1,2-dihydroxyethyl]-4-hydroxy-5-oxo-2,5-dihydrofuran-3-olate; L-ascorbic acid is vitamin C and has co-factor and anti-oxidant activities in many species. (Gene Ontology, GO_0031418)
Genes: PHYH

## guanine phosphoribosyltransferase activity
Catalysis of the reaction: GMP + diphosphate = guanine + 5-phospho-alpha-D-ribose 1-diphosphate. (Gene Ontology, GO_0052657)
Genes: HPRT1

## N-acetyllactosaminide alpha-2,3-sialyltransferase activity
Catalysis of the reaction: CMP-N-acetylneuraminate + beta-D-galactosyl-1,4-N-acetyl-D-glucosaminyl-glycoprotein = CMP + alpha-N-acetylneuraminyl-2,3-beta-D-galactosyl-1,4-N-acetyl-D-glucosaminyl-glycoprotein. (Gene Ontology, GO_0008118)
Genes: ST3GAL4, ST3GAL6

## steryl-beta-glucosidase activity
Genes: GBA1, GBA2

## GMP synthase activity
Catalysis of the reaction: ATP + xanthosine 5'-phosphate + NH3 = AMP + diphosphate + GMP. (Gene Ontology, GO_0003921)
Genes: GMPS

## beta-3 adrenergic receptor binding
Interacting selectively and non-covalently with a beta-3 adrenergic receptor. (Gene Ontology, GO_0031699)
Genes: ARRDC3

## vitamin D 23-hydroxylase activity
Genes: CYP24A1, CYP3A4

## protein-glycine ligase activity, initiating
Catalysis of the posttranslational transfer of a glycine residue to the gamma-carboxyl group(s) of one or more specific glutamate residues on a target protein. (Gene Ontology, GO_0070736)
Genes: TTLL3, TTLL8

## methyl-CpNpG binding
Interacting selectively and non-covalently with a methylated cytosine/unspecified/guanine trinucleotide. (Gene Ontology, GO_0010428)
Genes: ZBTB4

## phosphatidylserine flippase activity
Genes: ATP11A, ATP11C, ATP8A1, ATP8A2, ATP8B1

## 2',3'-cyclic GMP-AMP synthase activity
Genes: CGAS

## luteinizing hormone receptor activity
Combining with luteinizing hormone (also called lutropin) to initiate a change in cell activity. (Gene Ontology, GO_0004964)
Genes: LHCGR

## glycerophosphoinositol glycerophosphodiesterase activity
Catalysis of the reaction: 1-(sn-glycero-3-phospho)-1D-myo-inositol + H(2)O = sn-glycerol 3-phosphate + myo-inositol + H(+). (Gene Ontology, GO_0047395)
Genes: GDE1

## interleukin-5 receptor activity
Combining with interleukin-5 and transmitting the signal from one side of the membrane to the other to initiate a change in cell activity. (Gene Ontology, GO_0004914)
Genes: CSF2RB, IL5RA

## endothelin A receptor binding
Interacting selectively and non-covalently with an endothelin A receptor. (Gene Ontology, GO_0031707)
Genes: EDN1

## asparagine synthase (glutamine-hydrolyzing) activity
Catalysis of the reaction: ATP + L-aspartate + L-glutamine = AMP + diphosphate + L-asparagine + L-glutamate. (Gene Ontology, GO_0004066)
Genes: ASNS

## trimethyllysine dioxygenase activity
Catalysis of the reaction: 2-oxoglutarate + N(6),N(6),N(6)-trimethyl-L-lysine + O(2) = 3-hydroxy-N(6),N(6),N(6)-trimethyl-L-lysine + CO(2) + succinate. (Gene Ontology, GO_0050353)
Genes: TMLHE

## cholesterol O-acyltransferase activity
Catalysis of the reaction: acyl-CoA + cholesterol = a cholesterol ester + CoA. (Gene Ontology, GO_0034736)
Genes: SOAT1, SOAT2

## acetyl-CoA C-acetyltransferase activity
Catalysis of the reaction: 2 acetyl-CoA = CoA + acetoacetyl-CoA. (Gene Ontology, GO_0003985)
Genes: ACAA2, HADHA, HADHB, SOAT1, SOAT2

## ethanolamine-phosphate cytidylyltransferase activity
Catalysis of the reaction: CTP + ethanolamine phosphate = diphosphate + CDP-ethanolamine. (Gene Ontology, GO_0004306)
Genes: PCYT2


Collection: GO Molecular Function Annotations 2025
